Curated Gene Ontology annotations of one organism
Evidence codes: ISS sequence or structural similarity

cytoplasm (cellular component, GO:0005737)
- C0HLQ6 (Glyceraldehyde-3-phosphate dehydrogenase): located in, ISS

glyceraldehyde-3-phosphate dehydrogenase (NAD+) (phosphorylating) activity (molecular function, GO:0004365)
- C0HLQ6: enables, ISS

thioredoxin-dependent peroxiredoxin activity (molecular function, GO:0140824)
- A0A2Z5VKM8 (2-cysteine peroxiredoxin, chloroplastic): enables, ISS

Organism: Chattonella marina var. antiqua
